Brown Oculocutaneous Albinism
Rattus norvegicus, Rat Genome Database disease ontology annotations

Identifier: DOID:9004823
Parent terms: is a oculocutaneous albinism
Evidence codes: ISO sequence orthology

Genes annotated directly (1):
- Oca2 (OCA2 melanosomal transmembrane protein): ISO PMID:11179026
